Compound: SKF-105561
Species: Homo sapiens
Database: Probes & Drugs

Targets (7):
- ALOX5 (arachidonate 5-lipoxygenase): cellular pActivity 5.52
- BUB1 (BUB1 mitotic checkpoint serine/threonine kinase): inhibitor; biochemical pActivity 5.64
- CAMK1G (calcium/calmodulin dependent protein kinase IG): inhibitor; biochemical pActivity 5.8
- CAMK2B (calcium/calmodulin dependent protein kinase II beta): inhibitor; biochemical pActivity 6.25
- FN3K (fructosamine 3 kinase): inhibitor; biochemical pActivity 5.62
- MAPKAPK2 (MAPK activated protein kinase 2): inhibitor; biochemical pActivity 6.1
- PTGS1 (prostaglandin-endoperoxide synthase 1): biochemical pActivity 4.0
